# Hyperpigmentation in sun-exposed areas

Organism: Homo sapiens
Source: Human Phenotype Ontology gene annotations

Genes with this phenotype in their diseases (3):
- UROD (uroporphyrinogen decarboxylase): familial porphyria cutanea tarda (OMIM:176100)
- DSTYK (dual serine/threonine and tyrosine protein kinase): hereditary spastic paraplegia 23 (OMIM:270750, 4/4)
- KRT14 (keratin 14): Naegeli-Franceschetti-Jadassohn syndrome (ORPHA:69087, occasional)

Further genes annotated to more specific terms (4):
HPS1 MC1R OCA2 POLH

Identifier: HP:0005586
Synonyms: Hyperpigmentation of exposed areas; Increased pigmentation in sun-exposed areas
Parent terms: is a Hyperpigmentation of the skin
Child terms with annotated genes: Freckles in sun-exposed areas (4)
